Organism: Homo sapiens
Source: miEAA, miRTarBase mature

microRNAs (43):
- hsa-miR-1250-3p
- hsa-miR-6511a-3p
- hsa-miR-548x-3p
- hsa-miR-34a-5p
- hsa-miR-1302
- hsa-miR-5582-3p
- hsa-miR-335-5p
- hsa-miR-548au-3p
- hsa-miR-3155b
- hsa-miR-6742-3p
- hsa-miR-548ae-3p
- hsa-miR-4284
- hsa-miR-3155a
- hsa-miR-4645-5p
- hsa-miR-433-5p
- hsa-miR-449b-5p
- hsa-miR-532-3p
- hsa-miR-1250-5p
- hsa-miR-939-3p
- hsa-miR-548aq-3p
- hsa-miR-548aj-3p
- hsa-miR-6511b-3p
- hsa-miR-6783-3p
- hsa-miR-2115-5p
- hsa-miR-2116-3p
- hsa-miR-516a-3p
- hsa-miR-3646
- hsa-miR-7162-5p
- hsa-miR-150-5p
- hsa-miR-516b-3p
- hsa-miR-153-5p
- hsa-miR-548am-3p
- hsa-miR-34c-5p
- hsa-miR-4673
- hsa-miR-6852-5p
- hsa-miR-186-3p
- hsa-miR-484
- hsa-miR-548j-3p
- hsa-miR-548ah-3p
- hsa-miR-4713-5p
- hsa-miR-1343-3p
- hsa-miR-4298
- hsa-miR-449a

microRNA set: DNAAF3
